rno05219 Bladder cancer
Rattus norvegicus, miEAA, miRWalk Pathways mature

microRNAs (19):
- rno-let-7a-5p
- rno-miR-664-3p
- rno-miR-30b-5p
- rno-miR-30a-5p
- rno-miR-338-3p
- rno-miR-132-3p
- rno-miR-30e-5p
- rno-miR-15a-5p
- rno-miR-16-5p
- rno-miR-30c-5p
- rno-miR-322-5p
- rno-miR-29b-3p
- rno-miR-290
- rno-miR-292-5p
- rno-miR-34a-5p
- rno-miR-125a-5p
- rno-miR-18a-5p
- rno-miR-208a-3p
- rno-miR-30d-5p
